epithelial structure maintenance
Danio rerio, FishEnrichr library Phenotype GeneRIF Predicted zscore

Set type: genes predicted for the term from their co-expression with genes already linked to it

Genes (80):
- clint1a (clathrin interactor 1a)
- mdka (midkine a)
- col18a1a (collagen type XVIII alpha 1 chain a)
- col4a5 (collagen type IV alpha 5 chain)
- mmp14a (matrix metallopeptidase 14a (membrane-inserted))
- apln (apelin)
- fras1 (Fraser extracellular matrix complex subunit 1)
- plod1a (procollagen-lysine, 2-oxoglutarate 5-dioxygenase 1a)
- notch3 (notch receptor 3)
- loxa (lysyl oxidase a)
- cnn2 (calponin 2)
- bhlha9 (basic helix-loop-helix family, member a9)
- aqp3a (aquaporin 3a)
- net1 (neuroepithelial cell transforming 1)
- rab11a (RAB11a, member RAS oncogene family)
- mmp2 (matrix metallopeptidase 2)
- foxq1a (forkhead box Q1a)
- rock2a (rho-associated, coiled-coil containing protein kinase 2a)
- tfap2c (transcription factor AP-2 gamma (activating enhancer binding protein 2 gamma))
- thbs4b (thrombospondin 4b)
- myo18aa (myosin XVIIIAa)
- pak2a (p21 protein (Cdc42/Rac)-activated kinase 2a)
- egfl6 (EGF like domain multiple 6)
- cd2ap (CD2 associated protein)
- rpl22l1 (ribosomal protein L22-like 1)
- col12a1b (collagen, type XII, alpha 1b)
- myh9a (myosin, heavy chain 9a, non-muscle)
- fzd2 (frizzled class receptor 2)
- ewsr1a (EWS RNA binding protein 1a)
- vwa2 (von Willebrand factor A domain containing 2)
- dusp6 (dual specificity phosphatase 6)
- erbb3a (erb-b2 receptor tyrosine kinase 3a)
- dysf (dysferlin, limb girdle muscular dystrophy 2B (autosomal recessive))
- mmp11b (matrix metallopeptidase 11b)
- macf1a (microtubule actin crosslinking factor 1a)
- frem3 (Fras1 related extracellular matrix 3)
- vclb (vinculin b)
- enc3 (ectodermal-neural cortex 3)
- creb3l2 (cAMP responsive element binding protein 3 like 2)
- col4a6 (collagen, type IV, alpha 6)
- myo1cb (myosin Ic, paralog b)
- meis1b (Meis homeobox 1 b)
- ajuba (ajuba LIM protein)
- tp63 (tumor protein p63)
- lamb1a (laminin subunit beta 1a)
- dlx3b (distal-less homeobox 3b)
- rpl5a (ribosomal protein L5a)
- yap1 (Yes1 associated transcriptional regulator)
- wnt5b (wingless-type MMTV integration site family, member 5b)
- csnk1da (casein kinase 1, delta a)
- tpm3 (tropomyosin 3)
- lpp (LIM domain containing preferred translocation partner in lipoma)
- lum (lumican)
- akt2 (AKT serine/threonine kinase 2)
- ism1 (isthmin 1)
- sparc (secreted protein, acidic, cysteine-rich (osteonectin))
- itpr3 (inositol 1,4,5-trisphosphate receptor, type 3)
- grhl1 (grainyhead like transcription factor 1)
- cemip2 (cell migration inducing hyaluronidase 2)
- frem2a (FRAS1 related extracellular matrix 2a)
- col1a1a (collagen, type I, alpha 1a)
- fgfr2 (fibroblast growth factor receptor 2)
- tfap2a (transcription factor AP-2 alpha)
- itgb3a (integrin subunit beta 3a)
- cav1 (caveolin 1)
- ctsk (cathepsin K)
- itga6b (integrin subunit alpha 6b)
- and1 (actinodin1)
- jupa (junction plakoglobin a)
- col1a1b (collagen, type I, alpha 1b)
- anxa3a (annexin A3a)
- prkar1aa (protein kinase, cAMP-dependent, regulatory, type I, alpha (tissue specific extinguisher 1) a)
- itgav (integrin subunit alpha V)
- mmp14b (matrix metallopeptidase 14b (membrane-inserted))
- angptl2b (angiopoietin like 2b)
- vdac2 (voltage-dependent anion channel 2)
- lama5 (laminin subunit alpha 5)
- myo5b (myosin VB)
- wls (Wnt ligand secretion mediator)
- cldnb (claudin b)
